Disease: retinitis pigmentosa 39
Species: Rattus norvegicus
Database: Rat Genome Database disease ontology annotations
Description: A retinitis pigmentosa that has material basis in mutation in the USH2A gene on chromosome 1q41.
Identifier: DOID:0110360
Synonyms: RP39
Parent terms: is a retinitis pigmentosa
Evidence codes: ISO sequence orthology

Genes annotated directly (1):
- Ush2a (usherin): ISO from OMIM; ISO from ClinVar PMID:10729113
